GO term: riboflavin synthase complex
Species: Saccharomyces cerevisiae S288C
Database: Gene Ontology annotations
Description: An flavoprotein that catalyzes the reaction the breakdown of dimethyl(ribityl)lumazine to form riboflavin and ribitylamino-amino-dihydroxypyrimidine.
Identifier: GO:0009349
Parent terms: is a transferase complex
Aspect: cellular component
Evidence codes: IEA electronic annotation

Genes annotated directly (1):
- RIB4 (lumazine synthase RIB4): part of, IEA
